# holocarboxylase synthetase deficiency pathway

Organism: Homo sapiens
Source: Rat Genome Database Pathway Ontology annotations
Evidence codes: EXP inferred from experiment

The neonatal form of multiple carboxylase deficiency due to defects in holocarboxylase synthetase, the enzyme catalyzing the covalent attachment of biotin to biotin-dependent carboxylases.

Genes annotated directly (3):
- BTD (biotinidase): EXP from SMPDB
- SPCS1 (signal peptidase complex subunit 1): EXP from SMPDB
- HLCS (holocarboxylase synthetase): EXP from SMPDB

Identifier: PW:0002255
Synonyms: Biotin-(propionyl-CoA-carboxylase) ligase deficiency pathway; multiple carboxylase deficiency (neonatal onset) pathway
Parent terms: is a multiple carboxylase deficiency pathway
